Organism: Homo sapiens
Source: DisGeNET, all sources
Class: Disease or Syndrome

Score below 0.1, mostly text-mined (7):
- ACTB (actin beta)
- MPO (myeloperoxidase)
- PARN (poly(A)-specific ribonuclease)
- TERC (telomerase RNA component)
- TERT (telomerase reverse transcriptase)
- PDPN (podoplanin)
- RTEL1 (regulator of telomere elongation helicase 1)

Disease: Fibroelastosis
UMLS: C0016038
